# parasexual reproduction with cellular fusion

Organism: Candida albicans SC5314
Source: Gene Ontology annotations
Aspect: biological process
Evidence codes: IGI genetic interaction; IMP mutant phenotype

A type of reproduction in which new individuals are produced from two individuals, with the fusion of two somatic cells.

Genes annotated directly (9):
- MTLA2 (Mtla2p): acts upstream of or within, IGI with CGD:CAL0006612, CGD:CAL0003187 PMID:14622594
- CPH1 (homeodomain family transcription factor): acts upstream of or within, IMP PMID:12453219; IMP PMID:12453220
- CEK2 (Cek2p): acts upstream of or within, IGI with SGD:S000000112, SGD:S000003272 PMID:12453219; IMP PMID:12453219
- MFA1 (Mfa1p): acts upstream of or within, IMP PMID:17209123
- WOR1 (transcription factor WOR1): acts upstream of or within, IMP PMID:19555456
- MTLALPHA1: acts upstream of or within, IGI with CGD:CAL0006612, CGD:CAL0003187 PMID:14622594
- CEK1 (mitogen-activated serine/threonine-protein kinase): acts upstream of or within, IMP PMID:12453219
- CST20 (mitogen-activated protein kinase kinase kinase kinase): acts upstream of or within, IMP PMID:12453219
- HST7 (mitogen-activated protein kinase kinase): acts upstream of or within, IMP PMID:12453219

Identifier: GO:1990277
Synonyms: parasexual conjugation with cellular fusion
Parent terms: is a reproductive process
